IL6 Promotes Inflammation in Muscular Dystrophies
Homo sapiens, Enrichr library Elsevier Pathway Collection

Set type: genes taking part in a curated pathway
Resource: http://www.transgene.ru/disease-pathways/

Genes (29):
- ADAM10 (ADAM metallopeptidase domain 10)
- ADAM17 (ADAM metallopeptidase domain 17)
- AKT1 (AKT serine/threonine kinase 1)
- BAD (BCL2 associated agonist of cell death)
- CEBPB (CCAAT enhancer binding protein beta)
- CHUK (component of inhibitor of nuclear factor kappa B kinase complex)
- ELK1 (ETS transcription factor ELK1)
- FOS (Fos proto-oncogene, AP-1 transcription factor subunit)
- GAB1 (GRB2 associated binding protein 1)
- GRB2 (growth factor receptor bound protein 2)
- IL6 (interleukin 6)
- IL6R (interleukin 6 receptor)
- IL6ST (interleukin 6 cytokine family signal transducer)
- JAK2 (Janus kinase 2)
- JUN (Jun proto-oncogene, AP-1 transcription factor subunit)
- MAP2K4 (mitogen-activated protein kinase kinase 4)
- MTOR (mechanistic target of rapamycin kinase)
- NFKBIA (NFKB inhibitor alpha)
- PIAS1 (protein inhibitor of activated STAT 1)
- PIAS3 (protein inhibitor of activated STAT 3)
- PRKCD (protein kinase C delta)
- PTPN11 (protein tyrosine phosphatase non-receptor type 11)
- PTPN6 (protein tyrosine phosphatase non-receptor type 6)
- RAC1 (Rac family small GTPase 1)
- SOCS3 (suppressor of cytokine signaling 3)
- SOS1 (SOS Ras/Rac guanine nucleotide exchange factor 1)
- SRF (serum response factor)
- STAT3 (signal transducer and activator of transcription 3)
- VAV1 (vav guanine nucleotide exchange factor 1)
